# Autosomal recessive combined immunodeficiency due to complete IL6ST deficiency

Organism: Homo sapiens
Source: Orphanet rare diseases and associated genes

Associated genes (1):
- IL6ST (interleukin 6 cytokine family signal transducer): disease-causing germline mutation(s) (loss of function), PMID:35748970

Identifier: ORPHA:656283
Parent terms: is a Campomelic dysplasia and related disorders; is a Hyper-IgE syndrome
